Gene list: GOBP_ISOTYPE_SWITCHING_TO_IGA_ISOTYPES
Species: Homo sapiens
Database: MSigDB 2026.2.Hs, GO biological process
Description: isotype switching to IgA isotypes
Exact source: GO:0048290

Members (6):
PMS2, TGFB1, TNFSF13, MSH2, MLH1, CCR6
